# Pericyte, Hypothalamus

Organism: Mus musculus
Source: CellMarker 2.0
Tissue: Hypothalamus
Condition: normal

Marker genes (3):
- Pdgfrb (platelet derived growth factor receptor, beta polypeptide): experiment (PMID 35387656)
- Coxfa4l2 (cytochrome c oxidase associated subunit FA4L2): experiment (PMID 35387656)
- Vtnn: experiment (PMID 35387656)

Cell Ontology: CL:0000669
Papers: Single-cell transcriptomics of the ventral posterolateral nucleus-enriched thalamic regions from HSV-9-infected mice reveal a novel microglia/microglia-like transcriptional response. Journal of neuroinflammation 2022 (PMID 35387656)
